Gene set: Moderate Intellectual Disability
Species: Homo sapiens
Database: Harmonizome dataset DisGeNET Gene-Disease Associations
Link: https://www.disgenet.org/browser/0/1/0/C0026351
Set type: disease
Association: gene-disease associations curated from genetic association studies
Measurement: genetic association by data aggregation from genome-wide association and other genetic association studies

Genes (243):
ACSL4, ADGRG1, AFF2, AGTR2, AIMP1, AKT1, ALG13, ALX4, ANK3, ANKRD11, ANO6, AP1S2, APC, ARHGEF6, ARID1B, ARID2, ARX, ASXL3, ATP6V1A, ATRX, B3GALNT2, BDH1, BICD2, BPTF, BRSK2,
BRWD3, CACNA1A, CACNG2, CAMKMT, CASK, CBL, CC2D1A, CC2D2A, CDH11, CDK5RAP2, CHD2, CIZ1, CLCN4, CLIP1, CLPB, CNKSR2, CNNM2, COG1, COG5, COQ8A, CPAP, CRADD, CRBN, CUL4B, CWF19L1,
CYB5R3, DBX2, DCHS1, DCPS, DDC, DDX3X, DHX30, DLG3, DMD, DMXL2, DNM1, DNMT3A, EBP, EDC3, EGF, EHMT1, ENTPD1, ERCC8, EZR, FAT4, FBXO11, FBXO31, FERRY3, FGF12, FGFR2,
FGFR3, FIGNL1, FMN2, FMR1, FOXG1, FRMPD4, FRRS1L, FTSJ1, GDI1, GH1, GLB1, GLUD1, GRIA3, GRIK2, GRIK4, GRIN2A, GRIN2B, GTF2E2, HCFC1, HDAC8, HMGCL, HNMT, HOOK2, HPRT1, HUWE1,
HYCC1, IL1RAPL1, INPP5E, IQSEC2, ITPR1, KCNJ10, KCNQ2, KCNQ3, KDM5B, KIF5A, KMT5B, L1CAM, LAMA2, LINS1, LMAN2L, MAN1B1, MAPT, MAST1, MBOAT7, MECP2, MED12, MED13, MED13L, MED23, MED25,
MEF2C, METTL23, MID2, MITF, MTOR, NAA15, NACC1, NBEA, NCAPD2, NCAPH, NDST1, NFIX, NHS, NLGN4X, NSUN2, PAK3, PCDH19, PDE4D, PGAP1, PGAP2, PGAP3, PGM3, PIGC, PIGL, PIGO,
PIGV, PIGW, PIGY, PMM2, POLR3A, POMT1, PPM1B, PPP2R5D, PPP3CA, PREPL, PRSS12, PSPH, PTCHD1, PTDSS1, PTH2R, PUF60, PURA, RAB39B, RALA, RBMX, RERE, RGMA, RPGRIP1L, RPS6KA3, RSRC1,
RTTN, RUNX1T1, SARS1, SATB2, SCAPER, SCN1A, SCN2A, SHANK2, SHANK3, SHOC2, SLC2A1, SLC35A3, SLC3A1, SLC45A1, SLC9A7, SMARCA2, SMC3, SMOC1, SNX14, ST3GAL3, STAG2, STEEP1, STYXL1, SYN1, SYNGAP1,
SYP, SYT1, TAF1, TBC1D24, TBCD, TBR1, TBX1, TCF20, TCF4, TECR, TFRC, TGM6, THOC2, TMEM67, TMEM70, TNIK, TPP1, TRAPPC9, TRPV6, TSPAN7, TTC8, TUBB, TUBB3, TUSC3, TWIST1,
UBE2A, UPF3B, USP27X, USP9X, VCX3A, WARS2, WASHC4, WDFY3, XYLT1, ZBTB18, ZC3H14, ZDHHC9, ZIC1, ZMIZ1, ZMYND11, ZNF41, ZNF711, ZNF81
